MAPROTILINE
Homo sapiens, Enrichr library DGIdb Drug Targets 2024

Set type: protein targets of a drug or compound
Resource: https://dgidb.org/

Genes (9):
ATXN2, MTOR, TSHR, TP53, SLC6A2, CYP2C9, CYP2D6, DRD1, CYP1A2
